PSMB7 (Homo sapiens): relations recorded in curated interaction databases

PSMB7 interacts with ACACA (BioGRID) [PMID 22863883, 35831314]; ADRM1 (BioGRID/HPRD) [PMID 16990800, 26344197, 27114451, 35831314]; AFP (IntAct/BioGRID) [PMID 21988832]; AKIRIN1 (BioGRID) [PMID 35271311]; AKIRIN2 (BioGRID) [PMID 34711951]; AMFR (IntAct/BioGRID) [PMID 22119785]; ANKZF1 (BioGRID) [PMID 35271311]; ASAH1 (BioGRID) [PMID 35831314]; ATF1 (BioGRID) [PMID 21988832]; AURKA (BioGRID) [PMID 23443559]; BAP1 (BioGRID) [PMID 35446349]; BRD4 (BioGRID) [PMID 32416067]; C11orf58 (BioGRID) [PMID 22939629]; CAD (BioGRID) [PMID 35831314]; CAST (BioGRID) [PMID 22863883]; CBX8 (IntAct/BioGRID) [PMID 26496610]; CCT5 (BioGRID) [PMID 35831314]; CDC37 (BioGRID) [PMID 16611982]; CLIC4 (BioGRID) [PMID 26344197]; CPSF6 (BioGRID) [PMID 35831314]; CSDE1 (BioGRID) [PMID 35831314]; DCLRE1B (HPRD) [PMID 16990800]; DDI1 (BioGRID) [PMID 27114451]; DDI2 (BioGRID) [PMID 27114451]; DERL1 (BioGRID) [PMID 28137758].
PSMB7 interacts with DESI1 (BioGRID) [PMID 29666234]; DHRS9 (HPRD) [PMID 16990800]; DYNC1H1 (BioGRID) [PMID 35831314]; DYNC1I2 (BioGRID) [PMID 35831314]; DYNC1LI1 (BioGRID) [PMID 35831314]; ECPAS (BioGRID) [PMID 33961781, 35271311]; EIF1B (IntAct) [PMID 17353931]; ELOC (HPRD) [PMID 16990800]; EMG1 (IntAct/HPRD) [PMID 16169070]; EPB41 (IntAct) [PMID 17353931]; EPB41L1 (BioGRID) [PMID 22863883]; EPHA7 (IntAct/BioGRID) [PMID 35384245]; ERO1A (BioGRID) [PMID 35831314]; FBXO7 (IntAct/BioGRID) [PMID 26186194, 28514442, 33961781, 35182481]; FKBP8 (BioGRID) [PMID 17573772]; FUS (BioGRID) [PMID 21988832]; FZR1 (BioGRID) [PMID 33306668]; GANAB (BioGRID) [PMID 35831314]; GAPVD1 (BioGRID) [PMID 35831314]; GOLGA4 (BioGRID) [PMID 35831314]; GSPT1 (BioGRID) [PMID 35831314]; HECW2 (BioGRID) [PMID 24163370]; HNF4A (BIND) [PMID 14988562]; HTT (IntAct/BioGRID) [PMID 23275563]; HUWE1 (BioGRID) [PMID 25147182, 26344197].
PSMB7 interacts with INSIG2 (BioGRID) [PMID 32322062]; IQCB1 (IntAct/BioGRID) [PMID 21565611]; IRF3 (IntAct/BioGRID) [PMID 35140242]; IRF5 (IntAct/BioGRID) [PMID 35140242]; ISG15 (BioGRID) [PMID 34599178]; KHDRBS1 (BioGRID) [PMID 35831314]; KIF5B (BioGRID) [PMID 22863883, 35831314]; KLC1 (BioGRID) [PMID 35831314]; KLF15 (IntAct/BioGRID) [PMID 35140242]; KLF16 (IntAct/BioGRID) [PMID 35140242]; KLF8 (IntAct/BioGRID) [PMID 35140242]; L3MBTL1 (IntAct/BioGRID) [PMID 27705803]; LDHA (BioGRID) [PMID 35271311]; LDHB (BioGRID) [PMID 35271311]; LMBR1L (BioGRID) [PMID 31073040]; LRPPRC (BioGRID) [PMID 35831314]; MAF (BioGRID) [PMID 32842143]; MAP1B (BioGRID) [PMID 35777956]; MAPT (IntAct/BioGRID) [PMID 26269332, 35063084, 36634849]; MAX (BIND) [PMID 12808131]; MBL2 (BioGRID) [PMID 33961781]; MFN2 (BioGRID) [PMID 32877691]; MSH6 (HPRD) [PMID 16990800]; MYC (BIND) [PMID 12808131]; MYH9 (BioGRID) [PMID 35831314].
PSMB7 interacts with MYL12A (BioGRID) [PMID 35831314]; NAA15 (BioGRID) [PMID 35831314]; NAA25 (IntAct/BioGRID) [PMID 26186194, 28514442, 33961781]; NAP1L1 (HPRD) [PMID 16990800]; NINL (BioGRID) [PMID 26485645]; NOS2 (BioGRID) [PMID 23438482]; NTRK1 (IntAct/BioGRID) [PMID 35384245]; NUDCD2 (BioGRID) [PMID 22939629]; NUMA1 (BioGRID) [PMID 35831314]; NUP43 (BioGRID) [PMID 32344865]; OBSL1 (BioGRID) [PMID 31343991]; OGA (BioGRID) [PMID 35831314]; P4HB (BioGRID) [PMID 35831314]; PAAF1 (BioGRID) [PMID 35831314]; PAK2 (IntAct) [PMID 17353931]; PARD6B (BioGRID) [PMID 35831314]; PCK1 (BioGRID) [PMID 21726808]; PCMT1 (BioGRID) [PMID 22939629]; PELO (HPRD) [PMID 16990800]; PIP4K2C (BioGRID) [PMID 35831314]; PLK1 (BioGRID/HPRD) [PMID 11205743]; PML (HPRD) [PMID 12438698]; POLE3 (BioGRID) [PMID 35831314]; POLR1C (BioGRID) [PMID 26344197]; POLR3F (HPRD) [PMID 12438698].
PSMB7 interacts with POMP (IntAct/BioGRID/HPRD) [PMID 14733938, 17948026, 26186194, 26344197, 28514442, 33961781 and 1 more]; PRDX4 (BioGRID) [PMID 35831314]; PRKAR2A (BioGRID) [PMID 35831314]; PRKCA (BioGRID) [PMID 35831314]; PRKN (BioGRID) [PMID 23503661]; PRMT1 (BioGRID) [PMID 35831314]; PRMT3 (BioGRID) [PMID 35831314]; PRPF4 (BioGRID) [PMID 35831314]; PSMA1 (IntAct/DIP/BioGRID/HPRD) [PMID 7811265, 12376572, 15887188, 22863883, 22939629, 25599644 and 9 more]; PSMA2 (IntAct/DIP/BioGRID/HPRD) [PMID 7811265, 12376572, 15887188, 16990800, 19193609, 22863883 and 11 more]; PSMA3 (IntAct/DIP/BioGRID/HPRD) [PMID 7811265, 12376572, 15887188, 16990800, 22863883, 22939629 and 9 more]; PSMA4 (IntAct/DIP/BioGRID) [PMID 9311996, 16423992, 20723761, 22863883, 22939629, 25599644 and 9 more]; PSMA5 (IntAct/DIP/BioGRID/HPRD) [PMID 7811265, 12376572, 15887188, 16990800, 22863883, 22939629 and 10 more]; PSMA6 (IntAct/DIP/BioGRID/HPRD) [PMID 7811265, 15887188, 16990800, 17948026, 22863883, 22939629 and 9 more]; PSMA7 (IntAct/DIP/BioGRID/HPRD) [PMID 7811265, 12376572, 15887188, 15987638, 16990800, 22863883 and 11 more]; PSMA8 (IntAct/BioGRID) [PMID 17948026, 22939629, 26186194, 26344197, 28514442, 33961781]; PSMB1 (IntAct/DIP/BioGRID/HPRD) [PMID 7811265, 12376572, 14733938, 15887188, 16990800, 17948026 and 14 more]; PSMB10 (IntAct/HPRD) [PMID 15887188, 20723761]; PSMB2 (IntAct/DIP/BioGRID/HPRD) [PMID 7811265, 12376572, 15887188, 20723761, 22863883, 22939629 and 9 more]; PSMB3 (IntAct/DIP/BioGRID/HPRD) [PMID 7811265, 12376572, 14733938, 15887188, 17948026, 22863883 and 12 more]; PSMB4 (IntAct/DIP/BioGRID/HPRD) [PMID 7811265, 12376572, 15887188, 17948026, 22863883, 22939629 and 9 more]; PSMB5 (IntAct/DIP/BioGRID/HPRD) [PMID 7811265, 12376572, 14733938, 17948026, 20723761, 22863883 and 10 more]; PSMB6 (IntAct/DIP/BioGRID/HPRD) [PMID 7811265, 11745344, 12376572, 14733938, 15887188, 17948026 and 11 more]; PSMB8 (IntAct/BioGRID/HPRD) [PMID 7811265, 14733938, 15887188, 16423992, 17948026, 20723761 and 5 more]; PSMB9 (IntAct/BioGRID/HPRD) [PMID 7811265, 14733938, 15887188, 16423992, 17948026, 20723761 and 4 more].
PSMB7 interacts with PSMC1 (IntAct/BioGRID/HPRD) [PMID 16990800, 22939629, 26344197, 27342858, 29636472, 30479383 and 2 more]; PSMC2 (IntAct/BioGRID/HPRD) [PMID 16990800, 22939629, 26344197, 27342858, 29636472, 30479383 and 2 more]; PSMC3 (IntAct/BioGRID/HPRD) [PMID 16990800, 22939629, 26344197, 27342858, 29636472, 30479383 and 3 more]; PSMC4 (IntAct/BioGRID/HPRD) [PMID 16990800, 22939629, 26344197, 27342858, 29636472, 30479383 and 3 more]; PSMC5 (IntAct/BioGRID/HPRD) [PMID 16990800, 22939629, 26344197, 27342858, 29636472, 30479383 and 2 more]; PSMC6 (IntAct/BioGRID/HPRD) [PMID 16990800, 26186194, 26344197, 27342858, 29636472, 30479383 and 2 more]; PSMD1 (IntAct/BioGRID) [PMID 20723761, 22939629, 26344197, 29636472, 30479383, 35271311 and 1 more]; PSMD10 (BioGRID) [PMID 35831314]; PSMD11 (IntAct/BioGRID/HPRD) [PMID 16990800, 22939629, 26186194, 26344197, 28514442, 29636472 and 4 more]; PSMD12 (IntAct/BioGRID/HPRD) [PMID 16990800, 22939629, 26186194, 26344197, 29636472, 30479383 and 2 more]; PSMD13 (IntAct/BioGRID/HPRD) [PMID 16990800, 22939629, 26344197, 29636472, 30479383, 35271311 and 1 more]; PSMD14 (IntAct/BioGRID) [PMID 17323924, 22939629, 27428775, 28821611, 29636472, 30479383 and 2 more]; PSMD2 (IntAct/BioGRID/HPRD) [PMID 16990800, 22939629, 26344197, 29636472, 30479383, 35271311 and 1 more]; PSMD3 (IntAct/BioGRID) [PMID 22939629, 28514442, 29636472, 30479383, 35271311, 35831314]; PSMD4 (IntAct/BioGRID/HPRD) [PMID 16990800, 22939629, 26344197, 27114451, 29636472, 30479383 and 2 more]; PSMD5 (BioGRID) [PMID 26344197, 35831314]; PSMD6 (IntAct/BioGRID/HPRD) [PMID 16990800, 17353931, 22939629, 26344197, 29636472, 30479383 and 3 more]; PSMD7 (IntAct/BioGRID) [PMID 22939629, 26344197, 29636472, 30479383, 35831314]; PSMD8 (IntAct/BioGRID) [PMID 22939629, 29636472, 30479383, 35831314]; PSMD9 (BioGRID) [PMID 35831314]; PSME1 (IntAct/BioGRID) [PMID 11745344, 26186194, 28514442, 33961781, 35271311, 35831314]; PSME2 (IntAct/BioGRID) [PMID 11745344, 26186194, 28514442, 33961781, 35831314]; PSME3 (BioGRID) [PMID 33961781, 35271311, 35831314]; PSME3IP1 (BioGRID) [PMID 33961781, 35271311]; PSME4 (IntAct/BioGRID) [PMID 26186194, 28514442, 33961781, 35271311].
PSMB7 interacts with PSMF1 (IntAct/BioGRID) [PMID 26186194, 28514442, 33961781]; PSMG1 (IntAct/BioGRID) [PMID 26186194, 28514442, 33961781, 35271311]; PSMG2 (IntAct/BioGRID) [PMID 26186194, 28514442, 33961781]; PSMG3 (IntAct/BioGRID) [PMID 26186194, 28514442, 33961781]; PSMG4 (BioGRID) [PMID 33961781]; PTPN2 (BioGRID) [PMID 28675297]; PYGL (BioGRID) [PMID 26344197]; PYHIN1 (BioGRID) [PMID 28077445]; RAD23A (BioGRID/HPRD) [PMID 16990800, 26344197]; RAD23B (BioGRID/HPRD) [PMID 16990800, 22939629, 26344197, 27114451]; RBBP7 (BioGRID) [PMID 35831314]; RCL1 (HPRD) [PMID 16990800]; RECQL4 (BioGRID) [PMID 29229926]; RIGI (BioGRID) [PMID 32513696]; RITA1 (BioGRID) [PMID 35701858]; RMND5A (BioGRID) [PMID 29911972]; RNH1 (BioGRID) [PMID 35831314]; RO60 (BioGRID) [PMID 35831314]; RPA1 (BioGRID) [PMID 35831314]; RPS10 (BioGRID) [PMID 35831314]; RPS27A (BioGRID) [PMID 35271311]; RRAGC (BioGRID) [PMID 35831314]; S100A9 (BioGRID) [PMID 22939629]; SEM1 (IntAct) [PMID 30479383]; SERF2 (HPRD) [PMID 16990800].
PSMB7 interacts with SERPINA10 (BioGRID) [PMID 18768472]; SKP1 (IntAct/BioGRID) [PMID 27705803]; SLK (BioGRID) [PMID 35831314]; SPAG9 (BioGRID) [PMID 35831314]; SPTAN1 (BioGRID) [PMID 35831314]; STRAP (BioGRID) [PMID 35831314]; SYAP1 (BioGRID) [PMID 22939629]; SYVN1 (IntAct/BioGRID) [PMID 22119785]; TAF1 (BIND) [PMID 12808131]; TEK (IntAct/BioGRID) [PMID 35384245]; TGM2 (BioGRID) [PMID 35831314]; THOC5 (BioGRID) [PMID 35831314]; TIPRL (BioGRID) [PMID 35831314]; TMOD3 (BioGRID) [PMID 22939629]; TPM3 (BioGRID) [PMID 35831314]; TRIM14 (BioGRID) [PMID 29053956]; TRIM25 (BioGRID) [PMID 29117863]; TRIM28 (HPRD) [PMID 12438698]; TRIM33 (BioGRID) [PMID 35831314]; TRIM67 (BioGRID) [PMID 36215168]; TTLL12 (BioGRID) [PMID 35831314]; U2AF2 (BioGRID) [PMID 35831314]; UBB (IntAct) [PMID 30479383]; UBC (BioGRID) [PMID 16196087]; UBE2D1 (BioGRID) [PMID 22939629].
PSMB7 interacts with UBE2M (BioGRID) [PMID 28581483]; UBE3A (BioGRID) [PMID 22645313, 29426014, 30257870]; UBE3C (BioGRID) [PMID 35271311]; UBQLN1 (BioGRID) [PMID 27114451]; UBQLN2 (BioGRID) [PMID 27114451]; UCHL5 (IntAct/BioGRID) [PMID 18922472, 19490896, 26344197, 34761751, 35271311]; USP14 (BioGRID) [PMID 30425250, 31901637]; USP15 (BioGRID) [PMID 28276505]; VCP (BioGRID) [PMID 35831314]; VIM (BioGRID) [PMID 35831314]; VIRMA (BioGRID) [PMID 29507755]; ZNF197 (HPRD) [PMID 7811265, 12376572, 15887188]; ZNF598 (BioGRID) [PMID 28685749]; ZRANB1 (BioGRID) [PMID 35944360].
PSMB7 is in a complex with ADRM1 (IntAct) [PMID 14681455, 19489727, 29636472]; PSMA1 (IntAct/CORUM) [PMID 7811265, 11676531, 11812135, 14681455, 19489727, 29636472]; PSMA2 (IntAct/CORUM) [PMID 7811265, 11676531, 11812135, 14681455, 19489727, 29636472]; PSMA3 (IntAct/CORUM) [PMID 7811265, 11676531, 11812135, 14681455, 19489727, 29636472]; PSMA4 (IntAct/CORUM) [PMID 7811265, 11676531, 11812135, 14681455, 19489727, 29636472]; PSMA5 (IntAct/CORUM) [PMID 7811265, 11676531, 11812135, 14681455, 19489727, 29636472]; PSMA6 (IntAct/CORUM) [PMID 7811265, 11676531, 11812135, 14681455, 19489727, 29636472]; PSMA7 (IntAct/CORUM) [PMID 7811265, 11676531, 11812135, 14681455, 19489727, 29636472]; PSMB1 (IntAct/CORUM) [PMID 7811265, 11676531, 11812135, 14681455, 19489727, 29636472]; PSMB2 (IntAct/CORUM) [PMID 7811265, 11676531, 11812135, 14681455, 19489727, 29636472]; PSMB3 (IntAct/CORUM) [PMID 7811265, 11676531, 11812135, 14681455, 19489727, 29636472]; PSMB4 (IntAct/CORUM) [PMID 7811265, 11676531, 11812135, 14681455, 19489727, 29636472]; PSMB5 (IntAct/CORUM) [PMID 7811265, 11676531, 11812135, 14681455, 19489727, 29636472]; PSMB6 (IntAct/CORUM) [PMID 7811265, 11676531, 11812135, 14681455, 19489727, 29636472]; PSMC1 (IntAct/CORUM) [PMID 11676531, 11812135, 14681455, 19489727, 29636472]; PSMC2 (IntAct/CORUM) [PMID 11676531, 11812135, 14681455, 19489727, 29636472]; PSMC3 (IntAct/CORUM) [PMID 11676531, 11812135, 14681455, 19489727, 29636472]; PSMC4 (IntAct/CORUM) [PMID 11676531, 11812135, 14681455, 19489727, 29636472]; PSMC5 (IntAct/CORUM) [PMID 11676531, 11812135, 14681455, 19489727, 29636472]; PSMC6 (IntAct/CORUM) [PMID 11676531, 11812135, 14681455, 19489727, 29636472]; PSMD1 (IntAct/CORUM) [PMID 11676531, 14681455, 19489727, 29636472]; PSMD10 (CORUM) [PMID 11676531]; PSMD11 (IntAct/CORUM) [PMID 11676531, 14681455, 19489727, 29636472]; PSMD12 (IntAct/CORUM) [PMID 11676531, 14681455, 19489727, 29636472]; PSMD13 (IntAct/CORUM) [PMID 11676531, 11812135, 14681455, 19489727, 29636472].
PSMB7 is in a complex with PSMD14 (IntAct/CORUM) [PMID 11676531, 14681455, 19489727, 29636472]; PSMD2 (IntAct/CORUM) [PMID 11676531, 14681455, 19489727, 29636472]; PSMD3 (IntAct/CORUM) [PMID 11676531, 14681455, 19489727, 29636472]; PSMD4 (IntAct/CORUM) [PMID 11676531, 11812135, 14681455, 19489727, 29636472]; PSMD5 (CORUM) [PMID 11676531]; PSMD6 (IntAct/CORUM) [PMID 11676531, 14681455, 19489727, 29636472]; PSMD7 (IntAct/CORUM) [PMID 11676531, 14681455, 19489727, 29636472]; PSMD8 (IntAct/CORUM) [PMID 11676531, 14681455, 19489727, 29636472]; PSMD9 (CORUM) [PMID 11676531]; PSME1 (CORUM) [PMID 11676531]; PSME2 (CORUM) [PMID 11676531]; PSME3 (CORUM) [PMID 7811265]; SEM1 (IntAct) [PMID 14681455, 19489727, 29636472].